Organism: Xenopus laevis
Source: Gene Ontology annotations
Aspect: molecular function
Evidence codes: IEA electronic annotation; ISS sequence or structural similarity

Genes annotated directly (2):
- dhx9.L: enables, ISS
- blm.S: enables, ISS; IEA

Genes annotated directly: enables, IEA (32):
- atrx.L (ATRX chromatin remodeler L homeolog)
- blm.L
- brip1.L
- chd8.L
- chd8.S
- ddx11.L
- ercc2.L (excision repair cross-complementation group 2 L homeolog)
- ercc3.L (excision repair cross-complementation group 3 L homeolog)
- ercc6l.L (excision repair cross-complementation group 6 like L homeolog)
- helb.L
- ighmbp2.L (immunoglobulin mu DNA binding protein 2 L homeolog)
- mcm2.L (minichromosome maintenance complex component 2 L homeolog)
- mcm2.S (minichromosome maintenance complex component 2 S homeolog)
- mcm3.L (minichromosome maintenance complex component 3 L homeolog)
- mcm5.L (minichromosome maintenance complex component 5 L homeolog)
- mcm5.S (minichromosome maintenance complex component 5 S homeolog)
- mcm6.2.L (minichromosome maintenance complex component 6 gene 2 L homeolog)
- mcm6.L (minichromosome maintenance complex component 6 L homeolog)
- mcm6.S (minichromosome maintenance complex component 6 S homeolog)
- mcm9.L (minichromosome maintenance 9 homologous recombination repair factor L homeolog)
- pif1.L
- polq.L (polymerase (DNA directed), theta L homeolog)
- rtel1.L
- ruvbl1.L (RuvB like AAA ATPase 1 L homeolog)
- ruvbl1.S (RuvB like AAA ATPase 1 S homeolog)
- ruvbl2.L (RuvB like AAA ATPase 2 L homeolog)
- ruvbl2.S (RuvB like AAA ATPase 2 S homeolog)
- smarcad1.S (SNF2 related chromatin remodeling ATPase with DExD box 1 S homeolog)
- twnk.L
- xrcc5.L (X-ray repair complementing defective repair in Chinese hamster cells 5 L homeolog)
- xrcc6.L (X-ray repair complementing defective repair in Chinese hamster cells 6 L homeolog)
- zmcm3.L (Putative ortholog of dNA replication licensing factor MCM3 (DNA polymerase alpha holoenzyme-associated protein P1) (RLF beta subunit) (P102 protein) (P1-MCM3), 1 of 1 L homeolog)

Genes annotated directly: contributes to, ISS | enables, IEA (4):
- mcm7.S (minichromosome maintenance complex component 7 S homeolog)
- mcm7.L (minichromosome maintenance complex component 7 L homeolog)
- mcm4.S (minichromosome maintenance complex component 4 S homeolog)
- mcm4.L (minichromosome maintenance complex component 4 L homeolog)

Shown not to apply (1):
dna2.S

Further genes annotated to more specific terms (9):
recql.L, mcm8.L, fancm.L, zgrf1.L, recql4.L, recql5.L, wrn.L, ascc3.L, dna2.S

GO term: DNA helicase activity
Unwinding of a DNA helix, driven by ATP hydrolysis.
Identifier: GO:0003678
Synonyms: ATP-dependent DNA helicase activity
Parent terms: is a helicase activity; is a ATP-dependent activity, acting on DNA
Child terms with annotated genes: four-way junction helicase activity (1); single-stranded DNA helicase activity (2); 3'-5' DNA helicase activity (13); 5'-3' DNA helicase activity (6); forked DNA-dependent helicase activity (1)
